mitochondrial morphology: abnormal (catechol)
Saccharomyces cerevisiae S288C, Saccharomyces Genome Database phenotype annotations

Parent terms: is a mitochondrial morphology: abnormal

Genes whose perturbation gives this phenotype (1):
- ERG6 (sterol 24-C-methyltransferase): null, classical genetics, large increase in the percentage of cells with abnormal mitochondria in the null mutant treated with PMID:38450166
